# amino acid metabolic process (GO:0006520)

Organism: Mus musculus
Source: miEAA, GO Annotations indirect mature

microRNAs (1):
mmu-miR-590-3p
